negative regulation of smooth muscle contraction (GO:0045986)
Rattus norvegicus, miEAA, GO Annotations indirect mature

microRNAs (1):
rno-miR-30e-5p
